GO term: T cell apoptotic process
Species: Macaca mulatta
Database: Gene Ontology annotations
Description: Any apoptotic process in a T cell, a type of lymphocyte whose defining characteristic is the expression of a T cell receptor complex.
Identifier: GO:0070231
Synonyms: programmed cell death of T cells by apoptosis; T lymphocyte apoptosis; T-cell apoptosis; T-lymphocyte apoptosis
Parent terms: is a lymphocyte apoptotic process
Child terms with annotated genes: activation-induced cell death of T cells (2); thymocyte apoptotic process (1)
Aspect: biological process
Evidence codes: IEA electronic annotation; ISS sequence or structural similarity

Genes annotated directly (4):
- EBF4 (EBF family member 4): involved in, IEA
- FASLG (Fas ligand): involved in, IEA
- LMBR1L (limb development membrane protein 1 like): involved in, IEA
- RIPK1 (receptor interacting serine/threonine kinase 1): involved in, IEA; ISS

Further genes annotated to more specific terms (3):
FAS, GLI3, SIVA1
